ZNF257 (zinc finger protein 257)
Homo sapiens, ChEA3 tissue library, pancreas

Content: genes co-expressed with the factor in samples of this tissue

Co-expressed genes (300):
IL5RA, TNIP3, RP11-694O4.1, SPMIP2, ZNF93, ZNF723, KIAA0825, ZNF492, RP11-473P24.2, ZNF680P1, TTC39C, SHCBP1L, ZNF876P, RPL7AP64, RP11-123C21.2, ZNF285, SPATA6, RP11-503N18.5, AC073055.2, EIF2S2P5, ZNF98, YWHAZP3, ZNF652, ZNF107, CTD-2538A21.1,
RP11-354K4.1, NAP1L1P2, MYO3B, RHOXF2B, OFD1P17, CCNL2P1, CCNDBP1, AKAP17BP, SCYL3, RP11-383G6.4, RAB12, ARIH1, KLLN, LYPD4, RP3-341D10.1, BROX, EYA1, USP44, ZNF254, RP11-347H15.2, ENO4, LILRA5, RHD, SHLD2P2, ZNF849P,
CMB9-14B22.1, AC004938.5, RNASEH2B, MTND5P21, CD3G, ZNF92P2, FUCA1P1, SDHCP4, NDUFB4P2, RP11-362F19.2, CDKL1, RP11-608O8.2, UBE2NL, ZNF66, PPIL6, ABC7-42418200C9.1, MTND2P40, DDX6P2, AC010733.5, OR8B5P, TPT1P11, ZNF733P, RP1-34L19.1, CRB1, TMEM239,
ERHP1, RP5-994D16.11, NIFKP4, ZNF284, MTND1P14, TUBB4BP7, AC008686.1, UBTFL9, CNR2, AC090453.1, ZNF519P3, OR2H2, ZNF72BP, UBTFL11, RP11-163G10.2, RP11-349N19.2, RP11-43P5.1, RP11-532L16.1, BCDIN3D, CFAP53, RPS2P45, RPS3AP5, DASS-23B5.1, RP11-104C4.6, RPGRIP1,
RP11-359H18.2, DNAJB5P1, GCM1, RPL22P18, CCR6, TMPRSS11B, ZNF100, CTD-2561J22.2, RP11-531F16.3, WIF1, HMGB3P14, ST13P3, GDPGP1, AC017078.1, RP11-420K14.1, RP11-613H2.2, FGF8, DCUN1D3, SDAD1P1, SDAD1P2, ZNF736P1Y, MTND5P29, MS4A10, CTAGE12P, SLC60A2P1,
BNIP3P8, CTD-2062F14.2, OTUD4P1, RP11-113I24.1, CTD-3233P19.8, NPM1P14, INTS6, RPL5P14, RP5-928E24.4, CNDP1, CDC42SE1, HNRNPA1P28, RP11-628J14.1, HMGN1P14, RP11-114M5.1, GPR85, MYOG, HNRNPA1P23, PDGFA, EMX2, SERBP1P1, RPS3AP46, AC091493.1, RP11-345I18.4, MS4A2,
CIBAR1P1, CD47, RP4-673D20.6, OR7E148P, SYCP3, CTSLP2, AICDA, MARK2P8, AC073264.10, SLC25A48, RP4-791C19.1, FAM76A, CDR1, MTATP8P2, MYADML, HMGB3P5, PEAK3, RPL23AP19, KB-1980E6.2, AC004386.4, AC025263.3, MTHFD2P1, CCT8P1, RAD51AP1P1, RP11-350G24.2,
GBP1P1, RP11-548N1.1, HTATSF1P1, PPM1N, ALG14, SLC4A1, EFR3B, RP3-455H14.1, CDY7P, RP11-480O10.2, CTD-2299E8.1, RP13-383K5.4, GSTA9P, ZNF736P11Y, RPL6P21, RP11-792A8.3, RP11-159K7.1, VN1R8P, RP5-964H19.2, OR7E55P, RP11-39C10.1, PPP1R12BP1, LMO3, SEC63P2, PRAMEF17,
BRD7P1, UBE2HP1, RP11-329N22.2, LARP1BP1, GNAQP1, CSF2RA, RP11-266E8.2, RPL7AP69, RP11-1217F2.22, RP6-22P16.1, RP11-472B18.1, MSX1, RP11-638L3.4, AK6P2, RPL7P36, CYCSP35, RP11-451G4.2, RP11-307L3.2, RP6-159A1.2, PSMC1P3, TPT1P12, RP11-494M8.1, RP11-534I8.1, CELF5, FARSBP1,
AC083899.1, RPS5P7, RP11-93O17.2, KRTAP5-4, SRMP2, MAEL, RP11-382J24.2, MARVELD2, GTF2IRD2P1, VEZF1P1, RP11-703I16.3, SCUBE1, TDRD12, RP11-66N5.2, RP11-561N12.2, ADRB1, SERAC1, SLC35G3, RPS6P21, OR7E35P, FAM110D, STAR, IFNL3P1, SCRG1, OR7E21P,
HS3ST3B1, GRM3, TBR1, RPS20P35, EEF1A1P31, TSPY5P, ANKRD45, KLHL34, MTND4P13, RPL21P135, IMPDH1P6, SLC13A1, OR1AB1P, ERBB4, PPP1R2B, ZNF578, ZNF688, BAG4, GPLD1, SULT1A1, EPM2A, SVIL2P, TSPYL1, PCNX2, OPRK1,
RP11-342F17.2, RP11-364M6.1, ZNF727, RP4-775C13.1, YWHAQP7, RP11-309P22.1, SLC26A4, TUBBP2, RP11-883G10.1, RP1-292B18.1, ERCC4, PMS2P5, TEX56P, PDIK1L, PGBD4, ZNF729, LRRC37A5P, RP11-631M6.3, HNRNPA1P47, AC078899.3, KXD1, MIR9-1HG, SALL3, HSP90AB7P, CT55
